FZD8 (Homo sapiens): relations recorded in curated interaction databases

FZD8 interacts with ATF2 (BIND) [PMID 15546613]; BRCA2 (BioGRID) [PMID 27433848]; CTNNB1 (BIND) [PMID 15592430, 15829968]; DVL3 (BioGRID) [PMID 31286874]; E2F1 (BIND) [PMID 10766737, 11799067]; E2F3 (BIND) [PMID 10766737]; E2F4 (BIND) [PMID 10766737, 11799067, 15525513, 15782160]; EPN1 (BioGRID) [PMID 25871009]; FSHR (BioGRID) [PMID 33961781]; GOPC (HPRD) [PMID 11520064]; IPPK (IntAct/BioGRID) [PMID 28514442, 33961781]; JUN (BIND) [PMID 15546613, 16007074]; KAT5 (BIND) [PMID 15829968]; KCNK18 (BioGRID) [PMID 33961781]; LRP5 (BioGRID/HPRD) [PMID 11448771]; LRP6 (BioGRID/HPRD) [PMID 11029007, 11448771, 15908424, 20093360]; MBD2 (BIND) [PMID 14633992]; MBD3 (BIND) [PMID 14633992]; NRF1 (BIND) [PMID 15525513]; OR1D4 (BioGRID) [PMID 33961781]; PLD3 (BioGRID) [PMID 35007762]; RBL2 (BIND) [PMID 15525513]; RNF43 (BioGRID) [PMID 31286874]; RUVBL2 (BIND) [PMID 15829968]; RYK (BIND/HPRD) [PMID 15454084].
FZD8 interacts with SCN4A (BioGRID) [PMID 33961781]; SDCBP (IntAct) [PMID 18256285]; SERPINB13 (BIND) [PMID 15829968]; SIDT2 (BioGRID) [PMID 33961781]; TAF1 (BIND) [PMID 15988478]; TMEM169 (BioGRID) [PMID 33961781]; TP63 (BIND) [PMID 15944736]; TSPAN15 (BioGRID) [PMID 33961781]; UPK1A (IntAct/BioGRID) [PMID 28514442]; WNT1 (BIND/BioGRID/HPRD) [PMID 11448771, 15454084]; WTAP (BioGRID) [PMID 29489750].